dUMP biosynthetic process
Bos taurus, Gene Ontology annotations

The chemical reactions and pathways resulting in the formation of dUMP, deoxyuridine monophosphate (2'-deoxyuridine 5'-phosphate).

Identifier: GO:0006226
Synonyms: dUMP anabolism; dUMP biosynthesis; dUMP formation; dUMP synthesis
Parent terms: is a pyrimidine deoxyribonucleoside monophosphate biosynthetic process; is a pyrimidine deoxyribonucleotide biosynthetic process; is a dUMP metabolic process
Aspect: biological process
Evidence codes: IBA biological aspect of ancestor; IEA electronic annotation

Genes annotated directly (2):
- A0ABI0P0L4: involved in, IEA
- DUT (deoxyuridine triphosphatase): involved in, IEA; IBA
